Organism: Homo sapiens
Source: Harmonizome dataset Rummagene Transcription Factor Associations 2026
Set type: transcription factor
Association: gene-transcription factor associations from automated text-mining of biomedical literature
Measurement: association by text-mining

Genes (59):
NUMBL, ANKRD13B, PAN3, GAB1, CAPN8, GIMAP6, SSR4, ARAP2, ITPR2, PPP1R15B, ANKHD1, CHRDL1, MFAP3, VPS11, COL27A1, RELT, ABCA9, CXCL12, DEDD, MESD, UPRT, TMEM209, ZNF318, PRNP, B3GALT4,
MAGT1, SDHAF3, CRAMP1, CSRNP1, DKK3, COPS2, CTBP1, ARHGEF37, CXXC4, PPWD1, NCALD, UBE2H, GCA, IRGQ, GANC, DRD1, ZNF606, GLIS2, EFHD2, TGFBR2, COL24A1, DENND11, TOMM40, NFAM1, RNF8,
DNASE1L1, ACOX3, ABCB8, TP53RK, EFTUD2, ELK1, PIGN, ZNF274, DHX15

Gene set: PMC12486367-Supplementary_Data2.pdf-291-ZNF184_ZNF184
Study: PMC12486367
